Relations of Homo sapiens OAZ1 in curated interaction databases, through Pathway Commons

OAZ1 interacts with ACTA2 (BioGRID) [PMID 33961781]; AGTR1 (IntAct/BioGRID) [PMID 28298427]; AR (BIND) [PMID 16137620]; ATF2 (BIND) [PMID 15546613]; ATXN1 (IntAct/BioGRID/HPRD) [PMID 16713569]; AZIN1 (IntAct/BioGRID) [PMID 18062773, 26186194, 26496610, 28514442, 33961781]; AZIN2 (IntAct/BioGRID) [PMID 28514442, 33961781]; BLVRA (BIND) [PMID 16137620]; CAMSAP2 (IntAct/BioGRID) [PMID 26496610]; CARM1 (BIND) [PMID 16137620]; CDC6 (BIND) [PMID 16109380]; CEPT1 (IntAct/BioGRID) [PMID 26496610]; CLDN11 (BIND) [PMID 15924147]; CREBBP (BIND) [PMID 15829968]; CTNNB1 (BIND) [PMID 15829968]; E2F4 (BIND) [PMID 11799067, 15525513, 15782160]; EGFR (IntAct/BioGRID) [PMID 20029029, 31980649]; EP300 (BIND) [PMID 16137620]; GBE1 (IntAct/BioGRID) [PMID 26496610]; GPATCH4 (IntAct/BioGRID) [PMID 26496610]; HMGA1 (BIND) [PMID 15924147]; HNRNPH1 (BioGRID) [PMID 26760575]; HTR2B (IntAct/BioGRID) [PMID 28298427]; JUN (BIND) [PMID 15546613]; KAT5 (BIND) [PMID 15829968].
OAZ1 interacts with LCN2 (BioGRID) [PMID 33961781]; LENG8 (IntAct/BioGRID) [PMID 26496610]; MAX (BIND) [PMID 12808131]; MBD3 (BIND) [PMID 14633992]; MCM5 (BIND) [PMID 16109380]; MECP2 (BIND) [PMID 14633992]; MED1 (BIND) [PMID 16137620]; MYC (BIND/BioGRID) [PMID 12808131, 29445227]; MYCBP2 (IntAct/BioGRID) [PMID 21653829]; NCOA1 (BIND) [PMID 16137620]; NCOA2 (BIND) [PMID 16137620]; NCOA3 (BIND) [PMID 16137620]; NLGN3 (IntAct/BioGRID) [PMID 25464930]; NRIP1 (IntAct) [PMID 35914814]; OAZ2 (HPRD) [PMID 15355308]; OAZ3 (HPRD) [PMID 15355308]; ODC1 (IntAct/BioGRID/HPRD) [PMID 12359729, 18062773, 26496610]; ORC1 (BIND) [PMID 16109380]; ORC2 (BIND) [PMID 15910003, 16109380]; ORC4 (BIND) [PMID 16109380]; PGM2L1 (IntAct/BioGRID) [PMID 26496610]; PIAS4 (BioGRID) [PMID 21988832]; PLXNA3 (IntAct/BioGRID) [PMID 26496610]; POLR2A (BIND) [PMID 15899964]; PSMB4 (BioGRID) [PMID 11571290].
OAZ1 interacts with RAB7A (IntAct/BioGRID) [PMID 26496610]; RBL2 (BIND) [PMID 15525513]; RIGI (BioGRID) [PMID 32513696]; RNF20 (IntAct/BioGRID) [PMID 26496610]; RUVBL1 (BIND) [PMID 15829968]; SERPINB13 (BIND) [PMID 15829968]; SMAD1 (BioGRID) [PMID 11571290]; SP1 (BIND) [PMID 15838506]; SRA1 (IntAct/BioGRID) [PMID 26496610]; TAF1 (BIND) [PMID 12808131, 15899964, 15988478]; TAF1B (IntAct/BioGRID) [PMID 26496610]; TBP (BIND) [PMID 16137620]; TP53 (BIND) [PMID 16009130]; TP73 (BIND/BioGRID) [PMID 15893728, 20185758]; TRIM25 (BioGRID) [PMID 29117863]; UPF1 (IntAct/BioGRID) [PMID 26496610]; XRCC5 (BIND) [PMID 15910003]; YWHAG (BioGRID) [PMID 33961781].
OAZ1 is in a complex with CCND1 (CORUM) [PMID 26172301]; ODC1 (CORUM) [PMID 26172301]; PSMB4 (CORUM) [PMID 12097147]; SMAD1 (CORUM) [PMID 12097147].